GO term: homologous chromosome pairing at meiosis
Species: Xenopus laevis
Database: Gene Ontology annotations
Description: The meiotic cell cycle process where side by side pairing and physical juxtaposition of homologous chromosomes is created during meiotic prophase. Homologous chromosome pairing begins when the chromosome arms begin to pair from the clustered telomeres and ends when synaptonemal complex or linear element assembly is complete.
Identifier: GO:0007129
Parent terms: is a chromosome organization involved in meiotic cell cycle; part of homologous chromosome segregation
Child terms with annotated genes: synaptonemal complex assembly (5)
Aspect: biological process
Evidence codes: IEA electronic annotation

Genes annotated directly (1):
- spata22.L (spermatogenesis associated 22 L homeolog): acts upstream of or within, IEA

Further genes annotated to more specific terms (5):
bag6.S, syce2.L, c4h1orf146.L, hormad1.S, bag6.L
